Organism: Canis lupus familiaris
Source: Gene Ontology annotations
Aspect: biological process
Evidence codes: IEA electronic annotation

Genes annotated directly (1):
- APPL2 (adaptor protein, phosphotyrosine interacting with PH domain and leucine zipper 2): involved in, IEA

Further genes annotated to more specific terms (18):
BLVRB, CUL7, FBXW8, GRB10, GRB14, GSK3A, INPP5K, MSTN, NCK1, PID1, PIP4K2A, PIP4K2B, PRKCD, PRKCZ, PTPRE, RPS6KB1, TRIB3, TSC2

GO term: negative regulation of cellular response to insulin stimulus
Any process that stops, prevents or reduces the frequency, rate or extent of cellular response to insulin stimulus.
Identifier: GO:1900077
Synonyms: down regulation of cellular response to insulin stimulus; down-regulation of cellular response to insulin stimulus; downregulation of cellular response to insulin stimulus
Parent terms: is a negative regulation of cellular process; is a negative regulation of response to stimulus; is a regulation of cellular response to insulin stimulus
Regulates: negatively regulates cellular response to insulin stimulus
Child terms with annotated genes: negative regulation of insulin receptor signaling pathway (18)
